Relations of Homo sapiens PRKAG2 in curated interaction databases, through Pathway Commons

PRKAG2 interacts with ALOXE3 (BioGRID) [PMID 33961781]; APP (IntAct) [PMID 32814053]; ASNS (BioGRID) [PMID 20562859]; CAMK2B (BioGRID) [PMID 33961781]; CDO1 (BioGRID) [PMID 31900314]; DAPK1 (IntAct/BioGRID) [PMID 29513927]; DCLRE1C (IntAct/BioGRID) [PMID 26186194, 28514442, 31900314]; DSC3 (IntAct/BioGRID) [PMID 32707033]; EIF3A (IntAct/BioGRID) [PMID 20562859]; ELAVL1 (BioGRID) [PMID 19322201]; ENTR1 (BioGRID) [PMID 31900314]; FKBP4 (IntAct/BioGRID) [PMID 20562859]; GANAB (IntAct/BioGRID) [PMID 20562859]; GEMIN2 (IntAct/BioGRID) [PMID 28514442]; GMPS (IntAct/BioGRID) [PMID 20562859]; GOLPH3 (BioGRID) [PMID 31900314]; GPT (BioGRID) [PMID 31900314]; HMGA2 (BioGRID) [PMID 31900314]; HNRNPL (BioGRID) [PMID 28611215]; KCNT2 (BioGRID) [PMID 31900314]; MAP1A (BioGRID) [PMID 20562859]; MAP1B (IntAct/BioGRID) [PMID 20562859]; MAP1LC3A (IntAct/BioGRID) [PMID 20562859]; MCM3 (IntAct/BioGRID) [PMID 32707033]; MFHAS1 (IntAct/BioGRID) [PMID 29513927].
PRKAG2 interacts with MRPS16 (BioGRID) [PMID 31900314]; MYH1 (IntAct/BioGRID) [PMID 32707033]; MYH2 (IntAct/BioGRID) [PMID 32707033]; MYH3 (IntAct/BioGRID) [PMID 32707033]; MYH4 (IntAct/BioGRID) [PMID 32707033]; MYH6 (IntAct/BioGRID) [PMID 32707033]; MYH7 (IntAct/BioGRID) [PMID 32707033]; MYH8 (IntAct/BioGRID) [PMID 32707033]; NEFH (IntAct/BioGRID) [PMID 28514442]; NF2 (BioGRID) [PMID 26549023]; NHERF4 (IntAct/BioGRID) [PMID 32707033]; NLRP9 (BioGRID) [PMID 31900314]; NTF3 (BioGRID) [PMID 31900314]; PDIA6 (IntAct/BioGRID) [PMID 30021884]; PFAS (IntAct/BioGRID) [PMID 20562859]; PGK1 (IntAct/BioGRID) [PMID 20562859]; PHKG2 (IntAct/BioGRID) [PMID 28514442]; PLCXD2 (BioGRID) [PMID 31900314]; PRKAA1 (IntAct/BioGRID) [PMID 20562859, 23455922, 26186194, 28514442, 31900314, 32707033 and 3 more]; PRKAA2 (IntAct/BioGRID) [PMID 20562859, 26186194, 28514442, 31900314, 32707033, 33961781 and 1 more]; PRKAB1 (IntAct/BioGRID/HPRD) [PMID 10698692, 20562859, 26186194, 28514442, 31900314, 32707033 and 1 more]; PRKAB2 (IntAct/BioGRID/HPRD) [PMID 10698692, 20562859, 26186194, 28514442, 31900314, 32707033 and 1 more]; PRKAG1 (IntAct/BioGRID/HPRD) [PMID 10698692, 20562859, 31900314]; PRSS16 (BioGRID) [PMID 31900314]; SCNN1D (BioGRID) [PMID 31900314].
PRKAG2 interacts with SCRIB (BioGRID) [PMID 33961781]; SMPD2 (IntAct/BioGRID) [PMID 32707033]; SQSTM1 (IntAct) [PMID 32814053]; STIM2 (IntAct/BioGRID) [PMID 28514442, 33961781]; TARS1 (IntAct/BioGRID) [PMID 20562859]; TPM1 (IntAct/BioGRID) [PMID 32707033]; TPM2 (IntAct/BioGRID) [PMID 32707033]; TPM3 (IntAct/BioGRID) [PMID 32707033]; TPM4 (IntAct/BioGRID) [PMID 32707033]; TRAF7 (BioGRID) [PMID 31900314]; TRIM14 (BioGRID) [PMID 29053956]; ULK2 (IntAct) [PMID 20562859]; WDR83 (IntAct/BioGRID) [PMID 26186194, 28514442, 33961781]; ZNF559 (BioGRID) [PMID 31900314].
PRKAG2 is in a complex with PRKAA1 (IntAct) [PMID 14681455, 25412657, 30423971]; PRKAA2 (IntAct) [PMID 14681455, 25412657, 30423971]; PRKAB1 (IntAct) [PMID 14681455, 25412657, 30423971]; PRKAB2 (IntAct) [PMID 14681455, 25412657, 30423971].